# antennal coeloconic sensillum ac2

Organism: Drosophila melanogaster
Source: Alliance of Genome Resources curated wild-type expression

Coeloconic olfactory sensillum of the antenna that houses the dendrites of olfactory receptor neurons (ORNs) Ir75a, Ir41a and Ir75d (Grabe et al., 2016).

Genes expressed here (5):
- Ir25a (Ionotropic receptor 25a): (adult stage, in situ reporter) PMID:21940430
- Ir75a (Ionotropic receptor 75a): (adult stage, RNA in situ) PMID:19135896
- Ir75d (Ionotropic receptor 75d): (adult stage, RNA in situ) PMID:19135896
- Ir76b (Ionotropic receptor 76b): (adult stage, in situ reporter) PMID:21940430; (adult stage, RNA in situ) PMID:19135896
- Ir8a (Ionotropic receptor 8a): (adult stage, in situ reporter) PMID:21940430

Identifier: FBbt:00110021
Parent terms: is a antennal coeloconic sensillum C3
